Organism: Homo sapiens
Source: Enrichr library Rare Diseases GeneRIF Gene Lists
Set type: genes associated with a disease
Resource: https://www.ncbi.nlm.nih.gov/gene/about-generif

Genes (21):
- ACTA2 (actin alpha 2, smooth muscle)
- ANO1 (anoctamin 1)
- CDH11 (cadherin 11)
- COL2A1 (collagen type II alpha 1 chain)
- DMP1 (dentin matrix acidic phosphoprotein 1)
- FGF23 (fibroblast growth factor 23)
- H3-3A (H3.3 histone A)
- H3-3B (H3.3 histone B)
- IDH1 (isocitrate dehydrogenase (NADP(+)) 1)
- LGALS1 (galectin 1)
- LTF (lactotransferrin)
- MITF (melanocyte inducing transcription factor)
- PDPN (podoplanin)
- PTGS2 (prostaglandin-endoperoxide synthase 2)
- RUNX2 (RUNX family transcription factor 2)
- SOST (sclerostin)
- SOX9 (SRY-box transcription factor 9)
- SP7 (Sp7 transcription factor)
- TFAP2E (transcription factor AP-2 epsilon)
- TP63 (tumor protein p63)
- USP6 (ubiquitin specific peptidase 6)

Set: Chondroblastoma
